Organism: Saccharomyces cerevisiae S288C
Source: Gene Ontology annotations
Aspect: biological process
Evidence codes: IMP mutant phenotype

Genes annotated directly (2):
- ADH6 (NADP-dependent alcohol dehydrogenase): involved in, IMP PMID:16652391
- SFA1 (bifunctional alcohol dehydrogenase/S-(hydroxymethyl)glutathione dehydrogenase): involved in, IMP PMID:16652391

GO term: furaldehyde metabolic process
The chemical reactions and pathways involving furaldehyde, a furan ring-containing aldehyde compound which can be formed from the thermal decomposition of biomass.
Identifier: GO:0033859
Parent terms: is a aldehyde metabolic process
